Organism: Xenopus laevis
Source: Alliance of Genome Resources disease annotations
Evidence codes: IEA electronic annotation

Associated genes (2):
- prrt2.L (proline-rich transmembrane protein 2 L homeolog): implicated via orthology, IEA based on PRRT2 (Hsa)
- prrt2.S (proline-rich transmembrane protein 2 S homeolog): implicated via orthology, IEA based on PRRT2 (Hsa)

Disease: benign familial infantile seizures 2
A benign familial infantile epilepsy that is characterized by afebrile partial complex or generalized tonic-clonic seizures occurring between 3 and 12 months of age with a good response to medication and no neurologic sequelae and that has material basis in mutation in the PRRT2 gene on chromosome 16p11.
Identifier: DOID:0081115
Synonyms: Benign Familial Infantile Convulsions 2; BFIC2; BFIS2
Parent terms: is a autosomal dominant disease; is a benign familial infantile epilepsy
